Cell type: Luminal epithelial cells
Species: Mus musculus
Database: PanglaoDB
Organ: Mammary gland
Germ layer: Ectoderm

Canonical markers (43):
- Agr2 (anterior gradient 2)
- Anpep (alanyl aminopeptidase, membrane)
- Anxa1 (annexin A1)
- Aqp3 (aquaporin 3)
- Aqp5 (aquaporin 5)
- Ar (androgen receptor)
- Areg (amphiregulin)
- Atp2c2 (ATPase, Ca++ transporting, type 2C, member 2)
- Atp7b (ATPase, copper transporting, beta polypeptide)
- Btg1 (BTG anti-proliferation factor 1)
- Cd74 (CD74 antigen (invariant polypeptide of major histocompatibility complex, class II antigen-associated))
- Cd9 (CD9 antigen)
- Cdh1 (cadherin 1)
- Cebpd (CCAAT/enhancer binding protein delta)
- Cldn4 (claudin 4)
- Ddr1 (discoidin domain receptor family, member 1)
- Esr1 (estrogen receptor 1 (alpha))
- Fgfr2 (fibroblast growth factor receptor 2)
- Fgfr4 (fibroblast growth factor receptor 4)
- Fgg (fibrinogen gamma chain)
- Hif1a (hypoxia inducible factor 1, alpha subunit)
- Hmga1 (high mobility group AT-hook 1)
- Krt18 (keratin 18)
- Krt19 (keratin 19)
- Krt23 (keratin 23)
- Krt8 (keratin 8)
- Lcn2 (lipocalin 2)
- Ltf (lactotransferrin)
- Pip (prolactin induced protein)
- Muc1 (mucin 1, transmembrane)
- Pgr (progesterone receptor)
- Prom1 (prominin 1)
- Pth1r (parathyroid hormone 1 receptor)
- Runx1 (runt related transcription factor 1)
- Saa2 (serum amyloid A 2)
- Slc12a2 (solute carrier family 12, member 2)
- Slpi (secretory leukocyte peptidase inhibitor)
- Stc2 (stanniocalcin 2)
- Sytl2 (synaptotagmin-like 2)
- Tnfsf10 (tumor necrosis factor (ligand) superfamily, member 10)
- Uxt (ubiquitously expressed prefoldin like chaperone)
- Wfdc2 (WAP four-disulfide core domain 2)
- Wnt5a (WNT family member 5A)
